guanyl-nucleotide exchange factor activity (GO:0005085)
Rattus norvegicus, miEAA, GO Annotations indirect mature

microRNAs (3):
rno-miR-21-5p, rno-miR-292-5p, rno-miR-30e-5p
